# SPZ1 (spermatogenic leucine zipper 1)

Organism: Homo sapiens
Source: ChEA3 tissue library, fibroblast
Content: genes co-expressed with the factor in samples of this tissue

Co-expressed genes (300):
RP11-692E14.1, OR6B3, GTF2F2P2, NPAP1P4, RP11-366M4.19, OTP, RP11-402P6.2, PRAMEF22, OR11H2, KRT125P, VN2R1P, TRIM60P13, SPATA31D4, ACTL9, TRAV3, OR5BB1P, OR52N3P, ANKRD66, RP11-170L3.7, SLC2A7, SPO11, RP11-59D5__B.3, TCP11X2, MTND5P35, RPL32P35,
OR6C75, RP11-182E14.1, NDUFS5P4, AP000403.3, RP11-768G3.1, AC092638.1, RP11-815J4.5, UGT2B29P, SCGN, RP11-88L20.1, CLUHP11, RP11-468N14.5, PIGPP4, PASD1, HIRAP1, AC136352.1, AC005255.6, OR5M3, IFNA16, C1QL1P1, FTHL17, OR51L1, RP11-534P19.1, AC018880.1, RP11-282M24.1,
OR5T3, RP11-501H19.2, NIP7P1, CARTPT, SAGE3P, RP11-179G8.1, GLUD1P9, USP17L27, USP17L28, USP17L29, USP17L30, GARIN3, MTND1P28, PNPT1P2, OR10G6, MARK2P13, MTND3P13, OR14C36, TRPV5, RP11-626K17.5, LIPT1P1, OR8A2P, AC093063.2, OPN1MW3, HORMAD2,
MTND4P5, HDGFL1, OR7G2, OR2G6, DNAJB8, OR1M1, RP11-589N15.1, ZNF646P1, FATE1, OR5AC4P, LYZL2, RP11-399F4.1, RP11-334E6.4, FMO10P, SPATA31D3, OR2T6, C16orf78, RP11-434H6.2, RP11-50I19.1, IFNL3, MGAM2, KLK15, IRF5P1, APCS, OR2AP1,
THEMIS3P, OR4F7P, FAM166AP6, OR4Q1P, OR13A1, LONRF2P2, OR1I1, FAM24A, RP11-358N4.6, RNF152P1, SLC20A1P3, FABP9, PABPC1P8, MED15P8, RP11-380D15.2, RP11-746P2.6, POM121L3P, GFRA4, MTND4P27, NCR2, SLC22A12, RP4-591B8.3, RP11-314A15.3, UBTFL1, OR6C3,
ABCD1P2, NPAP1P6, CCR2, GOLGA8EP, PPP1R2C, FAM47A, FAM187B2P, EI24P3, KRTAP10-7, SLC34A1, ADAM2, POTEA, BNIP3P41, RP11-342M1.6, GPR42, SPATA31A6, PRAMEF34P, PAWRP1, RP11-16P20.2, AC090954.5, MTND2P18, RP11-126O22.9, SLC10A2, CROCCP1, LCN8,
LYPLA1P1, RP3-477O4.5, KRT18P50, PPIAP17, NXF2B, ITIH6, LA16C-60G3.6, RP11-548K12.5, RP11-104H15.12, AKAP4, RPSAP68, PRR35, P2RY10BP, IL17A, FABP3P2, KRTAP9-12P, GRAMD4P2, FMR1NB, SPATA31F2P, SIGLEC12, RFPL3, RP11-104C4.2, HSD3BP2, GAS2L1P1, MAGEB1,
STRCP1, ZNF541, VN2R3P, AGR3, RP11-339F13.2, SUPT20HL2, OR51I2, CTAGE16P, RP11-457I16.4, CICP13, ELOA3DP, TMPRSS11GP, CRP, PRAMEF15, BRS3, CICP5, TRIM60P15, SPRR2B, GUCY2F, KNCN, OR4K15, CTD-2014B16.1, RP11-41L14.1, OR2AG1, TLK1P1,
LGALS9B, RP3-431A14.4, POM121L1P, TMEM82, UMOD, TSPO2, RARRES2P1, OR5B19P, PPP1R26P3, BPIFA4P, LILRA1, FOXD4L6, TMEM174, PARVG, RP11-344N17.9, C11orf40, RP11-131O15.2, AVPR2, AC018892.9, DUX4L34, PDHA2, VWC2L, APOA5, BX842568.2, RAB28P2,
RP11-216N14.5, KYNUP2, RP11-64C12.7, GRK1, LPA, LACTBL1, AC013444.1, HK3, RP11-433P17.1, ENPP7P11, CTD-2501O3.2, ENTR1P1, RPSAP34, MIOXP1, IL17REL, BPIFB6, TRIM53AP, DUX4L28, CTD-2649C14.1, RP11-275N1.3, RP11-338N12.1, RP11-529A4.15, RP11-486O13.5, KRTAP8-3P, CTD-3073N11.7,
RP11-684B2.5, OR5BM1P, DUX4L18, WBP1LP11, IGHV3OR16-7, IGKV2OR22-3, RP11-93B21.1, MTND1P24, RP4-552O12.1, ZNF114P1, CRISP1, ZSWIM5P3, HSFY1P1, OR4C15, TRBV17, RP11-192B18.1, RP11-746P2.3, RP11-10G15.4, VN1R28P, OR4L1, OR13F1, MOB1AP2, MTCYBP21, FAM90A12, RP11-326A19.2,
CPXCR1, ZNF804B, RP4-620E11.5, OR5BK1P, RP11-790I12.6, ACY3, TRIM49B, RP3-419C19.3, AFM, OR51G2, RP11-480D4.4, RP11-747I9.1, CYP2C19, SBF1P1, AC008132.14, RP1-140K8.3, PCNPP2, RP11-118H4.3, PTP4A1P4, CICP20, RP11-647P12.2, CST9, AC226150.3, GCNT1P1, SIGLEC21P
